# KLF15

Organism: Homo sapiens
Source: miEAA, TransmiR Transcription factors precursor

microRNAs (1):
- hsa-mir-4485
